abnormal internal auditory canal morphology
Mus musculus, Mouse Genome Informatics, Mammalian Phenotype annotations of single-gene genotypes

any structural anomaly in the canal beginning at the opening of the internal acoustic meatus in the posterior cranial fossa, passing laterally through the petrous portion of the temporal bone to end at the fundus, where a thin plate of bone separates it from the vestibule; it gives passage to the facial and vestibulocochlear nerves together with the labyrinthine artery and veins

Identifier: MP:0004286
Synonyms: abnormal internal acoustic meatus morphology; abnormal internal auditory meatus morphology; abnormal meatus auditorius internus morphology
Parent terms: is a abnormal inner ear morphology; is a abnormal posterior cranial fossa morphology; is a abnormal cranial foramen morphology

Genes whose perturbation gives this phenotype (1):
- Pou3f4 (POU domain, class 3, transcription factor 4): Pou3f4<tm1Cren>/Y PMID:10407036
